Organism: Drosophila melanogaster
Source: Gene Ontology annotations
Aspect: biological process
Evidence codes: IDA direct assay

Genes annotated directly (1):
- Nin (Ninein): involved in, IDA PMID:27053665

GO term: microtubule organizing center attachment site organization
A process that is carried out at the cellular level which results in the assembly, arrangement of constituent parts, or disassembly of a microtubule organizing center attachment site. A microtubule organizing center attachment site is a region of the nuclear envelope to which a microtubule organizing center (MTOC) attaches.
Identifier: GO:0034994
Synonyms: MAS organization; MTOC attachment site organization
Parent terms: is a cellular component organization; part of nuclear envelope organization
